# Pyruvate iModulon

Organism: Escherichia coli K-12 MG1655
Source: iModulonDB, dataset precise278
Method: independent component analysis of an RNA expression compendium
Expression variance explained: 0.00%

Member genes:
- aceE (b0114): pyruvate dehydrogenase E1 component [Nucleotide transport and metabolism]
- aceF (b0115): pyruvate dehydrogenase, E2 subunit [Nucleotide transport and metabolism]
- ldhA (b1380): D-lactate dehydrogenase [Energy production and conversion]
- mqo (b2210): malate:quinone oxidoreductase [Energy production and conversion]
- ackA (b2296): acetate kinase [Nucleotide transport and metabolism]
- yhjX (b3547): putative pyruvate transporter [Inorganic ion transport and metabolism]
- yjiX (b4353): conserved protein YjiX [Function unknown]
- btsT (b4354): pyruvate:H(+) symporter [Signal transduction mechanisms]

Regulator: BtsR or PyrR or PdhR
Function: Pyruvate transport and metabolism
Category: Carbon Source Utilization
Overlap with the known regulon: precision 50%, recall 9%
